# Amyotrophic Lateral Sclerosis

Organism: Homo sapiens
Source: Harmonizome dataset CTD Gene-Disease Associations
Set type: disease
Association: gene-disease associations by manual literature curation
Measurement: association by literature curation

A motor neuron disease that is characterized by muscle spasticity, rapidly progressive weakness due to muscle atrophy, difficulty in speaking, swallowing, and breathing. (Human Disease Ontology, DOID_332)

Genes (80):
- SOD1 (superoxide dismutase 1)
- PTGS2 (prostaglandin-endoperoxide synthase 2)
- CAMK1G (calcium/calmodulin dependent protein kinase IG)
- TP53 (tumor protein p53)
- TNFRSF21 (TNF receptor superfamily member 21)
- TARDBP (TAR DNA binding protein)
- GSTP1 (glutathione S-transferase pi 1)
- CHMP2B (charged multivesicular body protein 2B)
- SIGMAR1 (sigma receptor chaperone 1)
- PLA2G4A (phospholipase A2 group IVA)
- GFAP (glial fibrillary acidic protein)
- UNC13A (unc-13 homolog A)
- DPP6 (dipeptidyl peptidase like 6)
- SOD2 (superoxide dismutase 2)
- DBR1 (debranching RNA lariats 1)
- SQSTM1 (sequestosome 1)
- SLC1A2 (solute carrier family 1 member 2)
- CD40LG (CD40 ligand)
- GSR (glutathione-disulfide reductase)
- SLC6A1 (solute carrier family 6 member 1)
- TNF (tumor necrosis factor)
- IL2 (interleukin 2)
- NOS2 (nitric oxide synthase 2)
- CASP3 (caspase 3)
- APP (amyloid beta precursor protein)
- IL1B (interleukin 1 beta)
- LHB (luteinizing hormone subunit beta)
- CAT (catalase)
- FOS (Fos proto-oncogene, AP-1 transcription factor subunit)
- DRD2 (dopamine receptor D2)
- NOS1 (nitric oxide synthase 1)
- MAPK3 (mitogen-activated protein kinase 3)
- VEGFA (vascular endothelial growth factor A)
- JUN (Jun proto-oncogene, AP-1 transcription factor subunit)
- SNCA (synuclein alpha)
- BAX (BCL2 associated X, apoptosis regulator)
- MAPK1 (mitogen-activated protein kinase 1)
- PRL (prolactin)
- IL6 (interleukin 6)
- GPX1 (glutathione peroxidase 1)
- IFNG (interferon gamma)
- HMOX1 (heme oxygenase 1)
- GSK3B (glycogen synthase kinase 3 beta)
- MMP2 (matrix metallopeptidase 2)
- BCL2 (BCL2 apoptosis regulator)
- TF (transferrin)
- NFE2L2 (NFE2 like bZIP transcription factor 2)
- IGF1 (insulin like growth factor 1)
- BDNF (brain derived neurotrophic factor)
- AKT1 (AKT serine/threonine kinase 1)
- CASP9 (caspase 9)
- CCL2 (C-C motif chemokine ligand 2)
- CASP7 (caspase 7)
- MAPK8 (mitogen-activated protein kinase 8)
- GRIN1 (glutamate ionotropic receptor NMDA type subunit 1)
- CCND1 (cyclin D1)
- TH (tyrosine hydroxylase)
- CYCS (cytochrome c, somatic)
- DRD1 (dopamine receptor D1)
- MAPK9 (mitogen-activated protein kinase 9)
- IL6ST (interleukin 6 cytokine family signal transducer)
- ATF3 (activating transcription factor 3)
- DDIT3 (DNA damage inducible transcript 3)
- ALB (albumin)
- CASP8 (caspase 8)
- PRKCD (protein kinase C delta)
- CREB1 (cAMP responsive element binding protein 1)
- TSHB (thyroid stimulating hormone subunit beta)
- NFKBIA (NFKB inhibitor alpha)
- TGFB1 (transforming growth factor beta 1)
- CTNNB1 (catenin beta 1)
- MTOR (mechanistic target of rapamycin kinase)
- GRIN2B (glutamate ionotropic receptor NMDA type subunit 2B)
- SRC (SRC proto-oncogene, non-receptor tyrosine kinase)
- RELA (RELA proto-oncogene, NF-kB subunit)
- F2R (coagulation factor II thrombin receptor)
- TJP1 (tight junction protein 1)
- HSPA5 (heat shock protein family A (Hsp70) member 5)
- GNAI2 (G protein subunit alpha i2)
- HSPA9 (heat shock protein family A (Hsp70) member 9)

Link: http://ctdbase.org/detail.go?type=disease&acc=MESH:D000690
